GO term: axonal fasciculation
Species: Mus musculus
Database: Gene Ontology annotations
Description: The collection of axons into a bundle of rods, known as a fascicle.
Identifier: GO:0007413
Parent terms: is a neuron recognition; is a neuron projection fasciculation; part of axon development
Child terms with annotated genes: fasciculation of sensory neuron axon (3); fasciculation of motor neuron axon (2)
Aspect: biological process
Evidence codes: IBA biological aspect of ancestor; IEA electronic annotation; IMP mutant phenotype; ISO sequence orthology; ISS sequence or structural similarity; TAS traceable author statement

Genes annotated directly (20):
- Casp3 (caspase 3): involved in, ISO; IEA
- Wnt5a (WNT family member 5A): involved in, TAS (occurs in dopaminergic neuron) PMID:22290867
- Tnfrsf21 (tumor necrosis factor receptor superfamily, member 21): involved in, ISO; IEA
- Celsr3 (cadherin, EGF LAG seven-pass G-type receptor 3): acts upstream of or within, IMP (occurs in diencephalon internal capsule) PMID:15778712; IMP (occurs in biliary tract) PMID:15778712; IMP (occurs in body region) PMID:15778712
- Efna5 (ephrin A5): involved in, ISS; ISO
- Cntn2 (contactin 2): acts upstream of or within, IMP (occurs in retinal ganglion cell; occurs in retina) PMID:18650339
- Cnr1 (cannabinoid receptor 1): acts upstream of or within, IMP (occurs in telencephalon) PMID:20962221
- Amigo1 (adhesion molecule with Ig like domain 1): involved in, ISO; IEA; ISS PMID:12629050
- Rtn4 (reticulon 4): involved in, IMP PMID:20573699; ISO
- Sema3a (sema domain, immunoglobulin domain (Ig), short basic domain, secreted, (semaphorin) 3A): acts upstream of or within, IMP (occurs in glossopharyngeal ganglion) PMID:17428830; IMP (occurs in vagus ganglion) PMID:17428830; IMP (occurs in facial ganglion) PMID:17428830
- Cdk5r1 (cyclin dependent kinase 5, regulatory subunit 1): involved in, IMP PMID:10545161
- Arhgap35 (Rho GTPase activating protein 35): involved in, IMP PMID:11283609
- Sema5a (sema domain, seven thrombospondin repeats (type 1 and type 1-like), transmembrane domain (TM) and short cytoplasmic domain, (semaphorin) 5A): involved in, ISS; ISO
- Ndn (necdin, MAGE family member): acts upstream of or within, IMP (occurs in neuron; occurs in diaphragm) PMID:15972963
- Fezf2 (Fez family zinc finger 2): acts upstream of or within, IMP (occurs in cortical layer VI) PMID:16284245
- Epha5 (Eph receptor A5): involved in, ISS; ISO
- Nrp1 (neuropilin 1): acts upstream of or within, IMP (occurs in limb) PMID:17428830
- Crtac1 (cartilage acidic protein 1): acts upstream of or within, IMP (occurs in olfactory lobe) PMID:21817055 | involved in, IBA
- Ephb3 (Eph receptor B3): involved in, IMP PMID:8947026
- Ephb2 (Eph receptor B2): involved in, IMP PMID:8947026

Genes annotated directly: involved in, ISO (4):
Casp6 L1cam Ncam1 Ptprz1

Further genes annotated to more specific terms (3):
Epha3, Epha4, Megf8
